Organism: Xenopus laevis
Source: Alliance of Genome Resources disease annotations
Evidence codes: IEA electronic annotation

Associated genes (2):
- mtm1.L (myotubularin 1 L homeolog): implicated via orthology, IEA based on MTM1 (Hsa)
- mtm1.S (myotubularin 1 S homeolog): implicated via orthology, IEA based on MTM1 (Hsa)

Disease: centronuclear myopathy X-linked
A centronuclear myopathy that has material basis in X-linked inheritance of mutations in MTM1 on Xq28.
Identifier: DOID:0111225
Synonyms: CNMX; MTMX; XLCNM; X-linked myotubular myopathies; X-linked myotubular myopathy; XLMTM
Parent terms: is a centronuclear myopathy; is a congenital structural myopathy
